Gene list: maturation of LSU-rRNA from tricistronic rRNA transcript (SSU-rRNA, 5.8S rRNA, LSU-rRNA)
Species: Homo sapiens
Database: Harmonizome dataset GO Biological Process Annotations 2023
Description: Any process involved in the maturation of a precursor Large SubUnit (LSU) ribosomal RNA (rRNA) molecule into a mature LSU-rRNA molecule from the pre-rRNA molecule originally produced as a tricistronic rRNA transcript that contains the Small Subunit (SSU) rRNA, 5.8S rRNA, and Large Subunit (LSU) in that order from 5' to 3' along the primary transcript. (Gene Ontology, GO_0000463)
Link: http://amigo.geneontology.org/amigo/term/GO_0000463
Set type: biological process
Association: gene-biological process associations from curated gene annotations
Measurement: association by literature curation

Genes (15):
- URB1 (URB1 ribosome biogenesis factor)
- NIFK (nucleolar protein interacting with the FHA domain of MKI67)
- RPL7L1 (ribosomal protein L7 like 1)
- PES1 (pescadillo ribosomal biogenesis factor 1)
- RBM34 (RNA binding motif protein 34)
- DDX18 (DEAD-box helicase 18)
- RPL35 (ribosomal protein L35)
- RPL7 (ribosomal protein L7)
- ZNHIT3 (zinc finger HIT-type containing 3)
- NOL9 (nucleolar protein 9)
- FTSJ3 (FtsJ RNA 2'-O-methyltransferase 3)
- ZNHIT6 (zinc finger HIT-type containing 6)
- BOP1 (BOP1 ribosomal biogenesis factor)
- WDR12 (WD repeat domain 12)
- RPF2 (ribosome production factor 2 homolog)
